peroxisomal matrix
Xenopus tropicalis, Gene Ontology annotations

The volume contained within the membranes of a peroxisome; in many cells the matrix contains a crystalloid core largely composed of urate oxidase.

Identifier: GO:0005782
Synonyms: peroxisomal lumen
Parent terms: is a microbody lumen; part of peroxisome
Aspect: cellular component
Evidence codes: IBA biological aspect of ancestor; IEA electronic annotation

Genes annotated directly (3):
- acot8 (acyl-CoA thioesterase 8): located in, IEA | is active in, IBA
- dao (D-amino-acid oxidase): located in, IEA | is active in, IBA
- ddo (D-aspartate oxidase): located in, IEA | is active in, IBA

Genes annotated directly: located in, IEA (10):
cat, cat.2, cat.3, LOC100494804, lonp2, nudt7, pex5, pex7, prdx5, tysnd1

Genes annotated directly: is active in, IBA (5):
- mlycd (malonyl-CoA decarboxylase)
- eci3 (enoyl-CoA delta isomerase 3)
- hao2 (hydroxyacid oxidase 2 (long chain))
- eci2 (enoyl-CoA delta isomerase 2)
- ide (insulin degrading enzyme)
